Set: SW1417
Species: Homo sapiens
Database: Harmonizome dataset COSMIC Cell Line Gene Mutation Profiles
Set type: cell line
Association: gene-cell line associations by mutation of gene in cell line
Measurement: gene mutation by data aggregation

Genes (344):
ABCA12, ABCF1, ADAMTS17, ADAMTS9, ADAMTSL1, ADGRL3, AGBL3, AKAP6, ALDH1L2, ALDH3B2, ALDH5A1, AMY1C, ANK3, ANKRD26, APC, APLP1, ARHGAP31, ART5, ATF5, ATP2B3, ATP8A2, AVL9, BAG5, BCAN, BFSP2,
BMX, BOD1L1, BRAF, BRMS1, CACNA1A, CACNA1I, CALN1, CCDC15, CD200, CECR2, CHD3, CHRNA2, CHTF18, CLCA1, CLCA2, CLEC12A, CNTN6, CNTNAP3B, COASY, COL1A2, COL25A1, COL4A2, COL4A3, COL6A2, COL6A3,
CPEB4, CPNE4, CR2, CREB5, CRNN, CSMD3, CTBP2, CTSG, CYCS, D2HGDH, DACT2, DCDC1, DCST1, DCSTAMP, DCTN2, DDX60, DENND4B, DMKN, DMRT1, DNAH10, DNAJB6, DNMT1, DOCK11, DOK7, DPF3,
DPP9, DROSHA, EBNA1BP2, ECD, ECT2L, EFCAB3, EFHB, EIF4G1, ELAPOR2, ELL3, EPRS1, ERC2, EXD2, EXOC1, EXOC3L1, FAM135B, FAT3, FAT4, FBN1, FBXL17, FBXO48, FHOD3, FIZ1, FLG, FREM2,
FRMPD3, FSD1L, GBP6, GIGYF2, GOLGA3, GRPEL2, GTF2H4, GTF2IRD2B, HAPLN3, HDGF, HOXD1, HSPA2, IFT70A, IGF2R, IKZF1, INO80D, INTS1, INTS3, IPO9, IQCE, IQCJ-SCHIP1, ITGAX, ITK, ITPR2, ITSN1,
JAK1, KANK4, KCNJ5, KIAA0825, KIAA1671, KLB, KLHL18, KLHL7, KLHL8, KMT2C, KRT10, LDHAL6A, LHX3, LHX9, LIMD1, LIMK2, LINC00583, LIPC, LRP2, LRP6, LRRIQ3, LTN1, MACF1, MAP2K4, MCF2L2,
MED1, MEGF8, MEI1, METTL16, METTL9, MKI67, MPL, MTMR14, MTUS1, MUC16, MUC17, MUC3A, MUC3B, MUC4, MYBPC3, MYCT1, MYH7B, MYOD1, MYT1, NAP1L5, NAV3, NEB, NLRC3, NLRP4, NOMO2,
NOP14, NRXN1, NSD2, NSUN3, OBSCN, OGDHL, OPRK1, OR2A12, OR2T6, OR4D2, OR52J3, OR6K2, OR6T1, OSBP, PABPC3, PAN3, PAPPA2, PARD6G, PBRM1, PCDHA5, PCDHB1, PCDHGB7, PCMTD1, PCSK5, PDHA2,
PDK1, PDZD2, PEG3, PGAP1, PHLDB1, PIWIL4, PKHD1L1, PLCD1, PLCG1, PLEKHG4B, PLG, PLIN4, PLXNA2, POLN, POR, PPFIA2, PPM1A, PPP1R12A, PRKAB1, PSG6, PTPN21, PTPRB, PTPRT, PTPRU, QRICH1,
RABGGTB, RALGDS, RANBP9, RAPGEF1, RASSF2, RBM19, RBM6, RBPJL, RCOR1, REC8, RFX4, RFXANK, RGS12, RHOT2, RIMS2, RLN1, ROBO1, RPS6, RSPH6A, RTEL1, RTL5, RUNX1T1, SACS, SCHIP1, SCN11A,
SCN9A, SDR9C7, SEMA6D, SETD1A, SF3B2, SHQ1, SIGLEC11, SIGLEC6, SLC29A4, SLC5A12, SLC6A3, SLC8A3, SLX4, SMAP2, SMARCA4, SMOC1, SNAPC1, SNX20, SNX29P2, SORCS2, SOX14, SPART, SPATA1, SPHKAP, SPP2,
SPRR2F, SPTA1, SPTB, SRPK2, SRSF6, SS18L1, STAB2, STAT4, STT3A, SULT1C2, SUMF2, SUPT20H, SUZ12, TACC3, TAS1R2, TBC1D8B, TCF20, TCP10L2, TCP11L1, TDRD1, TEAD2, TET2, TIMM17A, TLL1, TMEM132B,
TMEM97, TMPRSS13, TNR, TOPBP1, TP53, TRANK1, TRMT44, TRPC4AP, TRRAP, TSC2, TSLIG3B, TSNAX, TTC12, UGT1A4, UGT3A1, ULK2, USH1C, USP44, VNN2, VWDE, VWF, WAPL, WDFY4, WDR3, WDR33,
WDR97, WRN, YY1AP1, ZC3H12A, ZCCHC24, ZFHX4, ZFP91, ZFP91-CNTF, ZIM2, ZMIZ1, ZNF252P, ZNF264, ZNF483, ZNF582, ZNF609, ZNF618, ZNF732, ZSCAN29, ZSCAN5C
